Organism: Homo sapiens
Source: Enrichr library Rummagene signatures
Set type: gene sets mined from supplementary tables of open-access papers
Resource: https://rummagene.com/

Labelled down (24):
- OGFR (opioid growth factor receptor)
- CACNG4 (calcium voltage-gated channel auxiliary subunit gamma 4)
- GAL3ST1 (galactose-3-O-sulfotransferase 1)
- LGI4 (leucine rich repeat LGI family member 4)
- CXCR5 (C-X-C motif chemokine receptor 5)
- TNFRSF4 (TNF receptor superfamily member 4)
- ACHE (acetylcholinesterase (Yt blood group))
- CHST8 (carbohydrate sulfotransferase 8)
- PLEKHA4 (pleckstrin homology domain containing A4)
- TMEM130 (transmembrane protein 130)
- WNT3A (Wnt family member 3A)
- TMEM132E (transmembrane protein 132E)
- NPAS4 (neuronal PAS domain protein 4)
- PML (PML nuclear body scaffold)
- HRCT1 (histidine rich carboxyl terminus 1)
- RBFOX3 (RNA binding fox-1 homolog 3)
- IGFBP6 (insulin like growth factor binding protein 6)
- GADD45G (growth arrest and DNA damage inducible gamma)
- PARP10 (poly(ADP-ribose) polymerase family member 10)
- ACTL7B (actin like 7B)
- LRRC32 (leucine rich repeat containing 32)
- KCNK7 (potassium two pore domain channel subfamily K member 7)
- NEUROD2 (neuronal differentiation 2)
- GJC2 (gap junction protein gamma 2)

Gene list: PMC10204300-12967 2023 4173 MOESM1 ESM.xlsx-m6A Regulator Regulated genes-HNRNPC Down Genes
Study: PMC10204300
